Organism: Homo sapiens
Source: Enrichr library ARCHS4 TFs Coexp
Set type: genes whose expression correlates most with the named gene across public RNA-seq samples
Resource: http://amp.pharm.mssm.edu/archs4

Genes (299):
ABCA7, ABHD17A, ACIN1, ADAM8, AKAP17A, AKT1, ANAPC2, AP5B1, AP5Z1, APH1A, ARAP1, ARFGAP1, ARHGAP27, ARHGAP4, ARHGAP45, ARHGDIA, ARHGEF1, ARHGEF18, ARHGEF2, ATAD3A, ATG2A, ATP13A1, ATP2A3, ATP6AP1, ATXN2L,
ATXN7L3, AXIN1, BAG6, BCL3, BCL9L, CAPN15, CBX4, CCAR2, CCDC71, CDC37, CDIPT, CENPB, CHERP, CHMP4B, CIC, CLASRP, CLCN7, CLUH, CMTR1, CNOT3, CORO1B, CPSF1, CPSF7, CPTP, CRTC2,
CRTC3, CSK, CSNK1D, CSNK1G2, CTDP1, CTDSP1, CYTH1, DAZAP1, DCAF15, DDX54, DENND4B, DHX34, DHX38, DNM2, DOT1L, DUS1L, EDC4, EEF2, EFHD2, EGLN2, EHBP1L1, EHD1, EIF3G, EIF4G1, ELL,
EMD, EML3, ENGASE, ERF, FAM53B, FBRS, FBRSL1, FBXL19, FLII, FLOT2, FMNL1, FZR1, GAK, GATAD2A, GCN1, GMIP, GNAI2, GNB2, GRAMD1A, GRINA, GRK2, GRK6, GTPBP6, HCFC1, HDAC10,
HDAC7, HIRA, HLA-B, HNRNPL, HNRNPUL1, IMPDH1, INO80E, INPPL1, INTS1, IRAK1, IRF2BP1, ISY1-RAB43, JADE2, KDM2A, KDM5C, KDM6B, KHNYN, KHSRP, KLF13, KLF16, KMT2B, LASP1, LDB1, LEMD2, LENG1,
LENG8, LMF2, LONP1, LRCH4, LRP10, MAFK, MAML1, MAP2K2, MAP3K11, MAP3K3, MAPKAPK2, MARK2, MAZ, MBOAT7, MCL1, MED15, MED25, MGAT1, MGAT4B, MID1IP1, MINK1, MKNK2, MLLT6, MOGS, MTA2,
MYH9, MYO1G, MYO9B, NACC1, NADK, NBEAL2, NCLN, NCOR2, NDOR1, NELFB, NFKB2, NOP53, NUP210, OGFR, OR7E126P, OR7E46P, OTUD5, PACS1, PBX2, PCNX3, PFKL, PIEZO1, PIM3, PITPNM1, PKN1,
PLEC, PLEKHM2, PNPLA6, POLG, POLRMT, POM121, POM121C, PPAN-P2RY11, PPP1R12C, PPP1R18, PPP1R9B, PPP6R1, PRKCSH, PRKD2, PRMT2IP, PRR12, PRR14, PRRC2A, PSMD3, PTBP1, PTPN23, PWWP2B, PXN, R3HDM4, RAB35,
RAB43, RAB5C, RABL6, RAPGEF1, RARA, RAVER1, RELA, RELT, REPIN1, REXO1, RHOT2, RIN3, RNF166, RNF40, RNF44, RNPEPL1, RPL4, RPS6KA4, RPTOR, SART1, SBF1, SBNO2, SCAF1, SCRIB, SCYL1,
SDF4, SEC16A, SENP3, SEPTIN9, SETD1A, SETD1B, SF1, SF3A1, SH3BP1, SH3BP5L, SHKBP1, SIPA1, SLC2A4RG, SLC4A2, SLC66A2, SLC8B1, SMARCD2, SMG5, SNRNP70, SRRM2, SRRT, STAT6, STK11, STK40, STRN4,
SUN2, SUPT6H, SYMPK, SZRD1, TAOK2, TAP2, TCIRG1, TFE3, TGFB1, TKT, TMEM250, TMEM259, TNIP1, TNRC18, TPD52L2, TRABD, TRAF7, TRAPPC10, TRAPPC14, TRIM25, TRIM28, TRMT61A, TSC22D4, TYK2, U2AF2,
UBALD2, UBTF, ULK1, USF2, USP19, VASP, VPS18, VPS37C, VPS4A, WAS, WDR81, XAB2, XPO6, ZBTB7B, ZDHHC18, ZNF276, ZNF316, ZNF598, ZNF646, ZNF710, ZNF777, ZNF787, ZNF865, ZYX

Set: GMEB2 human tf ARCHS4 coexpression
